Phf10 (PHD finger protein 10)
Mus musculus, TransmiR v3, ChIP-seq

Level 1: binding at a predicted promoter (2):
mmu-mir-101c mmu-mir-6236
